# Pan-T cell, Peripheral blood, Head and neck squamous cell carcinoma

Organism: Homo sapiens
Source: CellMarker 2.0
Tissue: Peripheral blood
Condition: Head and neck squamous cell carcinoma

Marker genes (1):
- CD3: experiment (PMID 35392082)

Papers: Human B Cells Mediate Innate Anti-Cancer Cytotoxicity Through Concurrent Engagement of Multiple TNF Superfamily Ligands. Frontiers in immunology 2022 (PMID 35392082)
